Disease: infantile onset multisystem autoimmune disease 2
Species: Mus musculus
Database: Alliance of Genome Resources disease annotations
Description: An infantile onset multisystem autoimmune disease that has material basis in compound heterozygous mutation in the ZAP70 gene on chromosome 2q12.
Identifier: DOID:0061161
Synonyms: ADMIO2
Parent terms: is a autosomal recessive disease; is a infantile onset multisystem autoimmune disease
Evidence codes: IEA electronic annotation

Associated genes (1):
- Zap70 (zeta-chain (TCR) associated protein kinase): implicated via orthology, IEA based on ZAP70 (Hsa)
